Organism: Homo sapiens
Source: Rat Genome Database disease ontology annotations
Evidence codes: EXP inferred from experiment; IAGP association of genotype and phenotype; IEP expression pattern

Genes annotated directly (15):
- BDNF (brain derived neurotrophic factor): IEP PMID:18405896
- APOA4 (apolipoprotein A4): IEP PMID:19081814
- KNG1 (kininogen 1): severity, IEP PMID:23808406
- SERPINF1 (serpin family F member 1): IEP PMID:18939350
- HGF (hepatocyte growth factor): IEP PMID:10967068
- FGF2 (fibroblast growth factor 2): IEP PMID:9613386
- CAT (catalase): IEP PMID:10450379
- EDN1 (endothelin 1): IEP PMID:23974951
- ICAM1 (intercellular adhesion molecule 1): IEP PMID:10413701
- IGFBP6 (insulin like growth factor binding protein 6): severity, IEP PMID:23808406
- CAPN5 (calpain 5): IAGP from ClinVar; IAGP from OMIM; IAGP from ClinVar PMID:23055945; 2 more
- LTA (lymphotoxin alpha): IAGP PMID:20663564
- AGER (advanced glycosylation end-product specific receptor): IEP PMID:16364297
- IL6 (interleukin 6): IEP PMID:1800167
- LRP5 (LDL receptor related protein 5): EXP from CTD PMID:18263894; IAGP PMID:15346351

Disease: neovascular inflammatory vitreoretinopathy
A retinal and vitreous disease characterized by ocular inflammation, vascular dropout, large spots of hyperpigmentation, neovascularization of the peripheral and posterior retina, vitreous hemorrhage, and retinal detachment that has material basis in heterozygous mutation in the CAPN5 gene on chromosome 11q13.5.
Identifier: DOID:9719
Synonyms: ADNIV; CAPN5-RELATED CONDITION; neovascular inflammatory vitreoretinopathies; neovascular inflammatory vitreoretinopathy, autosomal dominant; proliferative vitreoretinopathies; proliferative vitreoretinopathy
Parent terms: is a retinal disease; is a vitreous disease
